GO term: protein folding chaperone
Species: Saccharomyces cerevisiae S288C
Database: Gene Ontology annotations
Description: Binding to a protein or a protein-containing complex to assist the protein folding process.
Identifier: GO:0044183
Synonyms: protein binding involved in protein folding
Parent terms: is a molecular_function
Child terms with annotated genes: ATP-dependent protein folding chaperone (14)
Aspect: molecular function
Evidence codes: EXP inferred from experiment; IBA biological aspect of ancestor; IDA direct assay; IEA electronic annotation; IEP expression pattern; IGI genetic interaction; IMP mutant phenotype; IPI physical interaction; ISA sequence alignment

Genes annotated directly (32):
- ACL4 (Acl4p): enables, IDA (has input RPL4A) PMID:25936803
- AIM29 (Aim29p): enables, IDA (has input TEF2; has input TEF1) PMID:37597513
- ATP10 (Atp10p): enables, IPI with ATP6 PMID:14998992
- BCP1 (protein-transporting protein BCP1): enables, IDA (has input RPL23A; has input RPL23B) PMID:27913624
- CDC123 (cell proliferation protein CDC123): enables, IMP (has input eukaryotic translation initiation factor 2 complex) PMID:23775072; IMP (has input SUI2) PMID:26211610; IMP (has input GCD11) PMID:26211610; IBA
- CHP1 (ribosome-associated Tef1p biogenesis chaperone CHP1): enables, IDA (part of 'de novo' cotranslational protein folding; has input TEF2; has input TEF1) PMID:38360885; IBA
- COX19 (Cox19p): enables, IDA (has input COX11) PMID:25926683; IBA
- COX20 (Cox20p): enables, IDA PMID:10671482
- DFM1 (Dfm1p): enables, IDA (part of endoplasmic reticulum unfolded protein response; occurs in endoplasmic reticulum) PMID:36689475
- EMW1 (tetratricopeptide repeat-containing protein EMW1): enables, IGI with EFT2 (part of 'de novo' protein folding; has input EFT1) PMID:41806041
- FPR1 (peptidylprolyl isomerase FPR1): enables, IDA (part of regulation of protein folding) PMID:34534579
- GET3 (guanine nucleotide exchange factor GET3): enables, IDA (part of cellular response to oxidative stress) PMID:25242142
- HSM3 (Hsm3p): enables, IDA PMID:19412159
- HSP10 (Hsp10p): enables, IEA
- HSP12 (lipid-binding protein HSP12): enables, EXP PMID:22848679
- HSP31 (glutathione-independent methylglyoxalase): enables, IDA PMID:26306045
- HSP32 (glutathione-independent methylglyoxalase family protein): enables, ISA PMID:26466368
- HSP33 (glutathione-independent methylglyoxalase family protein): enables, ISA PMID:26466368
- MZM1 (Mzm1p): enables, IMP PMID:22927643; IPI with RIP1 (has input RIP1) PMID:22927643; IBA
- NAP1 (histone chaperone NAP1): enables, IPI with RPS6A PMID:31062022
- NAS2 (Nas2p): enables, IGI with HSM3, RPN14, NAS6 (part of proteasome regulatory particle assembly) PMID:19446323; IBA
- NAS6 (Nas6p): enables, IDA PMID:19412159
- NSG1 (Nsg1p): enables, IMP (has input HMG2) PMID:16270032; IPI with HMG2 (has input HMG2) PMID:16270032
- NSG2 (Nsg2p): enables, IMP (has input HMG2) PMID:16270032
- ROT1 (Rot1p): enables, IPI with KRE6 PMID:18508919
- RPN14 (Rpn14p): enables, IDA PMID:19412159
- SDH8 (Sdh8p): enables, IMP PMID:24954416
- SEM1 (proteasome regulatory particle lid subunit SEM1): enables, IEP PMID:22343721
- TSR4 (small subunit rRNA maturation protein TSR4): enables, IPI with RPS2 PMID:31062022; IPI with RPS2 PMID:31182640
- YAR1 (Yar1p): enables, IDA PMID:22570489
- YNR021W (uncharacterized protein): contributes to, IBA
- ZPR1 (zinc finger-containing protein ZPR1): enables, IDA PMID:36630955; IMP (part of 'de novo' protein folding; has input UniProtKB:P02994) PMID:36630955

Genes annotated directly: enables, IBA (14):
ECM10, KAR2, PET100, PFD1, SSA1, SSA2, SSA3, SSA4, SSB1, SSB2, SSC1, SSQ1, SSZ1, ZIM17

Further genes annotated to more specific terms (13):
CCT3 CCT5 HSC82 CCT2 HSP82 CCT4 CCT7 MDJ1 HSP60 CCT8 CCT6 TCM62 TCP1
